# pH elevation

Organism: Mus musculus
Source: Gene Ontology annotations
Aspect: biological process
Evidence codes: IMP mutant phenotype

Any process that increases the internal pH of an organism, part of an organism or a cell, corresponding to a decrease in hydrogen ion concentration.

Genes annotated directly (1):
- Slc4a1 (solute carrier family 4 (anion exchanger), member 1): acts upstream of or within, IMP PMID:17409310

Identifier: GO:0045852
Parent terms: is a regulation of pH
